Organism: Homo sapiens
Source: Rat Genome Database disease ontology annotations
Evidence codes: IEP expression pattern; IMP mutant phenotype

Genes annotated directly (5):
- F2 (coagulation factor II, thrombin): treatment, IMP PMID:11449671
- IL2 (interleukin 2): IEP PMID:21954956
- TNF (tumor necrosis factor): IEP PMID:21954956
- IL10 (interleukin 10): IEP PMID:21954956
- IL4 (interleukin 4): IEP PMID:21954956

Disease: herpes zoster
A viral infectious disease that results in infection located in nerve fiber, has material basis in Human herpesvirus 3 (Varicellovirus humanalpha3), which reactivates after appearing as chickenpox in childhood. The virus is transmitted by direct contact with the rash, which can develop into chickenpox in newly-infected individuals. The infection has symptom rash which is followed by blisters, has symptom headache, has symptom fever, has symptom malaise, has symptom itching, has symptom burning pain, and has symptom paresthesia.
Identifier: DOID:8536
Synonyms: herpes zona; shingles; zona; zoster
Parent terms: is a nervous system disease; is a Varicella Zoster infection
